Organism: Homo sapiens
Source: Probes & Drugs

Targets (51):
- AAK1 (AP2 associated kinase 1): inhibitor; biochemical pActivity 6.77
- BMP2K (BMP2 inducible kinase): inhibitor; biochemical pActivity 7.07
- CCNE1 (cyclin E1): biochemical pActivity 8.52
- CCNE2 (cyclin E2): biochemical pActivity 8.52
- CDK16 (cyclin dependent kinase 16): inhibitor; biochemical pActivity 6.63
- CDK17 (cyclin dependent kinase 17): inhibitor; biochemical pActivity 6.11
- CDK2 (cyclin dependent kinase 2): inhibitor; biochemical pActivity 6.07
- CDK5 (cyclin dependent kinase 5): inhibitor; biochemical pActivity 5.97
- CDK6 (cyclin dependent kinase 6): inhibitor; biochemical pActivity 5.94
- CDK7 (cyclin dependent kinase 7): inhibitor; biochemical pActivity 6.35
- CDK9 (cyclin dependent kinase 9): inhibitor; biochemical pActivity 5.95
- CDKL5 (cyclin dependent kinase like 5): inhibitor; biochemical pActivity 7.49
- CLK4 (CDC like kinase 4): inhibitor; biochemical pActivity 5.87
- CSNK2A1 (casein kinase 2 alpha 1): inhibitor; biochemical pActivity 6.13
- CSNK2A2 (casein kinase 2 alpha 2): inhibitor; biochemical pActivity 6.3
- CSNK2A3 (casein kinase 2 alpha 3): inhibitor; biochemical pActivity 6.13
- ERCC2 (ERCC excision repair 2, TFIIH core complex helicase subunit): inhibitor; biochemical pActivity 6.11
- FLT3 (fms related receptor tyrosine kinase 3): inhibitor; biochemical pActivity 7.23
- FLT4 (fms related receptor tyrosine kinase 4): inhibitor; biochemical pActivity 5.78
- GAK (cyclin G associated kinase): inhibitor; biochemical pActivity 6.06
- JAK1 (Janus kinase 1): inhibitor; biochemical pActivity 6.33
- LATS1 (large tumor suppressor kinase 1): inhibitor; biochemical pActivity 6.9
- MAP4K1 (mitogen-activated protein kinase kinase kinase kinase 1): inhibitor; biochemical pActivity 5.97
- MAP4K2 (mitogen-activated protein kinase kinase kinase kinase 2): inhibitor; biochemical pActivity 5.97
- MAPK10 (mitogen-activated protein kinase 10): inhibitor; biochemical pActivity 6.18
- MAPK8 (mitogen-activated protein kinase 8): inhibitor; biochemical pActivity 6.03
- MAPK9 (mitogen-activated protein kinase 9): inhibitor; biochemical pActivity 6.49
- MARK2 (microtubule affinity regulating kinase 2): inhibitor; biochemical pActivity 6.1
- MARK3 (microtubule affinity regulating kinase 3): inhibitor; biochemical pActivity 6.28
- MARK4 (microtubule affinity regulating kinase 4): inhibitor; biochemical pActivity 6.15
- MELK (maternal embryonic leucine zipper kinase): inhibitor; biochemical pActivity 6.17
- MYLK3 (myosin light chain kinase 3): inhibitor; biochemical pActivity 6.08
- NTRK1 (neurotrophic receptor tyrosine kinase 1): inhibitor; biochemical pActivity 5.85
- NUAK1 (NUAK family kinase 1): inhibitor; biochemical pActivity 7.69
- PAK4 (p21 (RAC1) activated kinase 4): inhibitor; biochemical pActivity 6.46
- PHKG2 (phosphorylase kinase catalytic subunit gamma 2): inhibitor; biochemical pActivity 6.17
- PKN1 (protein kinase N1): inhibitor; biochemical pActivity 6.02
- PRKAA1 (protein kinase AMP-activated catalytic subunit alpha 1): inhibitor; biochemical pActivity 5.98
- PRKAG1 (protein kinase AMP-activated non-catalytic subunit gamma 1): inhibitor; biochemical pActivity 6.09
- PRKD2 (protein kinase D2): inhibitor; biochemical pActivity 6.56
- PRKD3 (protein kinase D3): inhibitor; biochemical pActivity 6.63
- RET (ret proto-oncogene): inhibitor; biochemical pActivity 6.93
- RPS6KA4 (ribosomal protein S6 kinase A4): inhibitor; biochemical pActivity 6.38
- SIK2 (salt inducible kinase 2): inhibitor; biochemical pActivity 6.06
- STK11 (serine/threonine kinase 11): inhibitor; biochemical pActivity 6.0
- STK16 (serine/threonine kinase 16): inhibitor; biochemical pActivity 5.91
- STK3 (serine/threonine kinase 3): inhibitor; biochemical pActivity 6.17
- STK4 (serine/threonine kinase 4): inhibitor; biochemical pActivity 6.12
- STRADA (STE20 related adaptor alpha): inhibitor; biochemical pActivity 5.7
- TGFBR2 (transforming growth factor beta receptor 2): inhibitor; biochemical pActivity 5.8
- TTK (TTK protein kinase): inhibitor; biochemical pActivity 5.93

Compound: RO0283120-000
